GO term: nucleoside diphosphate kinase activity
Species: Candida albicans SC5314
Database: Gene Ontology annotations
Description: Catalysis of the reaction: ATP + nucleoside diphosphate = ADP + nucleoside triphosphate.
Identifier: GO:0004550
Synonyms: nucleoside-diphosphate kinase activity
Parent terms: is a phosphotransferase activity, phosphate group as acceptor; is a nucleobase-containing compound kinase activity
Aspect: molecular function
Evidence codes: IBA biological aspect of ancestor; IDA direct assay

Genes annotated directly (1):
- YNK1 (nucleoside diphosphate kinase): enables, IDA PMID:7487065; IBA
